blood vessel
Danio rerio, Alliance of Genome Resources curated wild-type expression

Any of the tubular multi-tissue structures through which blood circulates in the body.

Identifier: ZFA:0005314
Parent terms: is a multi-tissue structure; part of blood vasculature
Child terms with annotated genes: artery (414); vein (353); intersegmental vessel (131); dorsal longitudinal anastomotic vessel (20); hepatic sinusoid (6); cranial blood vessel (89); fin blood vessel (6); interrenal vessel (1)
Aspect: zebrafish anatomy
Further genes annotated only to more specific terms: 542

Genes expressed here (35):
- etfa (electron transfer flavoprotein subunit alpha): (Pharyngula:Prim-15, RNA in situ) PMID:23785301
- cdh5 (cadherin 5): (Pharyngula:Prim-25, RNA in situ) PMID:21389051
- plxnd1 (plexin D1): (Segmentation:20-25 somites, RNA in situ) PMID:15239959
- mib1 (MIB E3 ubiquitin protein ligase 1): (Pharyngula:Prim-15, RNA in situ) PMID:30656567
- ptp4a3a (protein tyrosine phosphatase 4A3a): (Larval:Day 4, RNA in situ) PMID:26846972; (Hatching:Long-pec, RNA in situ) PMID:26846972; 1 more
- hmgn1b (high mobility group nucleosome binding domain 1b): (Pharyngula:Prim-5, RNA in situ) PMID:22196729
- flt4 (fms related receptor tyrosine kinase 4): (Pharyngula:Prim-5, RNA in situ) PMID:9630750
- hdac3 (histone deacetylase 3): (Pharyngula:Prim-25, RNA in situ) PMID:25006126
- kdrl (kinase insert domain receptor like): (Segmentation:20-25 somites, RNA in situ) PMID:21113681; (Pharyngula:Prim-25, RNA in situ) PMID:30459392; 7 more
- nr2f1b (nuclear receptor subfamily 2, group F, member 1b): (Pharyngula:Prim-5, RNA in situ) PMID:26572615; (Segmentation:20-25 somites, RNA in situ) PMID:26572615
- tsc2 (TSC complex subunit 2): (Pharyngula:Prim-5, RNA in situ) PMID:20959633
- fli1 (Fli-1 proto-oncogene, ETS transcription factor): (Pharyngula:Prim-5, RNA in situ) PMID:9630750; (Pharyngula:Prim-5, RNA in situ) PMID:25056693; 1 more
- ldb2a (LIM domain binding 2a): (Pharyngula:Prim-5, RNA in situ) PMID:25665164
- tal1 (T-cell acute lymphocytic leukemia 1): (Pharyngula:Prim-15, RNA in situ) PMID:35276066; (Pharyngula:Prim-5, RNA in situ) PMID:35276066; 1 more
- kdr (kinase insert domain receptor (a type III receptor tyrosine kinase)): (Pharyngula:Prim-5, RNA in situ) PMID:25056693
- smyd4 (SET and MYND domain containing 4): (Pharyngula:Prim-5, RNA in situ) PMID:30110327
- emp2 (epithelial membrane protein 2): (Larval:Protruding-mouth, RNA in situ) PMID:24814193
- dll4 (delta like canonical Notch ligand 4): (Pharyngula:Prim-5, RNA in situ) PMID:30656567
- ncor2 (nuclear receptor corepressor 2): (Pharyngula:Prim-25, RNA in situ) PMID:25006126; (Pharyngula:Prim-5, RNA in situ) PMID:25006126
- st3gal4 (ST3 beta-galactoside alpha-2,3-sialyltransferase 4): (Hatching:Long-pec, RNA in situ) PMID:25534026; (Pharyngula:Prim-5, RNA in situ) PMID:25534026
- col18a1a (collagen type XVIII alpha 1 chain a): (Larval:Protruding-mouth, RNA in situ) PMID:19895802
- cpn1 (carboxypeptidase N subunit 1): (Pharyngula:Prim-15, RNA in situ) PMID:28500283; (Pharyngula:Prim-5, RNA in situ) PMID:28500283
- alpl (alkaline phosphatase, biomineralization associated): (Adult, RNA in situ) PMID:32770041
- mapk7 (mitogen-activated protein kinase 7): (Pharyngula:Prim-5, RNA in situ) PMID:37256363; (Pharyngula:Prim-15, RNA in situ) PMID:37256363; 1 more
- ccl25b (C-C motif chemokine ligand 25b): (Adult, RNA in situ) PMID:22842207
- klf6a (KLF transcription factor 6a): (Pharyngula:Prim-5, RNA in situ) PMID:26015096; (Pharyngula:Prim-25, RNA in situ) PMID:26015096
- gmfg (glia maturation factor, gamma): (Pharyngula:Prim-5, RNA in situ) PMID:23333559
- fev (FEV transcription factor, ETS family member): (Pharyngula:Prim-5, RNA in situ) PMID:23591790
- crip2 (cysteine rich protein 2): (Pharyngula:Prim-5, RNA in situ) PMID:24823359
- plk2a (polo-like kinase 2a (Drosophila)): (Pharyngula:Prim-5, RNA in situ) PMID:20625580; (Hatching:Long-pec, RNA in situ) PMID:20625580
- inf2 (inverted formin 2): (Pharyngula:Prim-5, RNA in situ) PMID:26086034
- sema6ca (sema domain, transmembrane domain (TM), and cytoplasmic domain, (semaphorin) 6Ca): (Hatching:Long-pec, RNA in situ) PMID:35465091; (Pharyngula:Prim-5, RNA in situ) PMID:35465091; 1 more
- elf3 (E74 like ETS transcription factor 3): (Pharyngula:Prim-5, RNA in situ) PMID:36383615
- fabp4a (fatty acid binding protein 4a): (Larval:Days 14-20, RNA in situ) PMID:19366995; (Hatching:Long-pec, RNA in situ) PMID:19366995
- plk2b (polo-like kinase 2b (Drosophila)): (Hatching:Long-pec, RNA in situ) PMID:20625580; (Segmentation:14-19 somites, RNA in situ) PMID:20625580; 2 more
